Structure: stomach submucosa
Species: Mus musculus
Database: Alliance of Genome Resources curated wild-type expression
Identifier: EMAPA:35825
Parent terms: part of stomach wall
Aspect: anatomical structure

Genes expressed here (2):
- Sulf1 (sulfatase 1): (TS28, RNA in situ) PMID:17593974
- Sparc (secreted acidic cysteine rich glycoprotein): (TS27, RNA in situ) PMID:2440898
